# COPS2 (COP9 signalosome subunit 2)

Organism: Homo sapiens
Source: ChIP-Atlas target genes
Method: ChIP-seq peaks within 1 kb of the transcription start site, averaged over public experiments; at most 1,000 genes are listed

Genes ranked by mean peak score (57):
HMGCS1, MSMO1, HMGCR, FDFT1, SREBF2, CYP51A1, IDI1, FDPS, NUP214, RTEL1, SOD2, ACAT2, GAGE2C, GAGE2B, GAGE2A, TRIAP1, CWC25, USP17L5, USP17L30, USP17L29, USP17L28, USP17L27, USP17L26, USP17L25, USP17L24,
SPATC1L, SQLE, PPIL2, CACTIN, UFD1, CDC45, DNAJB12, P2RX6, WASHC2C, TRUB2, COQ4, HSD17B7, IPO13, TCAF2, RBM42, GP1BB, KAT5, USP17L15, ARFGEF2, ZNF74, NME1-NME2, NME1, MRPL40, HIRA, SEC24C,
CRKL, DNAJC28, TOP3B, PROSER3, SSBP1, SLC25A1, AARS2
